Curated Gene Ontology annotations of one organism
Evidence codes: IEP expression pattern; ISS sequence or structural similarity

defense response to bacterium (biological process, GO:0042742)
- PEN-3 (Penaeidin-3): involved in, ISS

defense response to fungus (biological process, GO:0050832)
- PEN-3: involved in, ISS

molting cycle process (biological process, GO:0022404)
- PEN-3: involved in, IEP PMID:21885268

response to bacterium (biological process, GO:0009617)
- PEN-3: involved in, IEP PMID:21885268

chitin binding (molecular function, GO:0008061)
- PEN-3: enables, ISS

cytoplasm (cellular component, GO:0005737)
- PEN-3: located in, ISS

Organism: Penaeus indicus
